Organism: Homo sapiens
Source: Enrichr library DepMap CRISPR GeneDependency CellLines 2023
Set type: genes whose CRISPR knockout reduces the fitness of a cancer cell line
Resource: https://depmap.org/

Genes (783):
ADRM1, AHCYL1, AKIRIN1, AKTIP, ANHX, ANKRA2, ANKRD17, ANKRD40, ANKRD65, ANKS6, ANP32E, ANXA2R, AP3S1, APC, APEH, APRT, AQP12B, ARF1, ARHGEF11, ARL6IP6, ARMC5, ARMC6, ARPC5, ARPP19, ASPNAT,
ATMIN, ATP13A1, ATP23, ATP5MC1, ATP5ME, ATP5MG, ATP5MGL, ATP5PF, ATP6V0E1, AURKAIP1, AVIL, B4GAT1, BAD, BAP1, BARD1, BAZ1B, BBLN, BCDIN3D, BCL2L12, BDH2, BGLAP, BICDL2, BIN1, BIRC2, BIRC6,
BOD1, BORCS8, BRAF, BRAP, BRK1, BRMS1, BTBD6, C11orf68, C16orf86, C17orf58, C1D, C1orf52, C1orf74, C1QBP, C2orf68, C3orf38, C4orf46, C8orf33, CA5A, CABLES2, CACNB1, CACNB3, CACYBP, CALML6, CARM1,
CAST, CATSPERG, CCDC12, CCDC137, CCDC142, CCDC184, CCDC43, CCDC85B, CCDC9, CCL26, CCNB1IP1, CCNT1, CDC25A, CDC42EP2, CDC42SE1, CDCA3, CDH26, CEBPB, CEND1, CENPF, CEP131, CEP43, CEP97, CERS2, CFAP119,
CHAC1, CHAMP1, CHRNG, CIAO2A, CIT, CITED4, CKS2, CLCC1, CLDN6, CLDN7, CLMP, CNBP, CNIH2, CNN2, CNOT2, COASY, COIL, COMMD6, COMMD8, COP1, COQ2, COQ3, COX11, COX18, COX4I1,
COX6B1, COXFA4, CRACR2B, CS, CSH2, CSKMT, CSTF2, CTDSPL2, CUL2, CYC1, CYP27B1, CYP2A13, CZIB, DAGLB, DCDC2B, DCP2, DDA1, DDN, DDX19A, DDX43, DERL2, DHRS1, DHX30, DIAPH3, DIPK1A,
DLD, DLG5, DNAJA1, DNAJB6, DNAJC12, DNAJC4, DNLZ, DNM1, DPM2, DPM3, DPY19L2, DROSHA, DSCC1, DUSP19, DUSP4, DUSP8, EAF1, EEF1AKMT3, EEF1D, EEF1E1, EFNA3, EFNA4, EGR4, EHBP1L1, EHMT1,
EHMT2, EIF3L, ELL3, EMC4, EMC6, EMC8, EMC9, EME1, ENDOG, ENO1, EPC2, EPM2AIP1, EPOP, ESCO2, EXOC8, EXT1, EXTL2, FAAP20, FADD, FADS6, FAHD2A, FAM219A, FAM229A, FAM50A, FAM89B,
FANCI, FANCM, FBLIM1, FBXL19, FBXL6, FBXO22, FBXO33, FERMT2, FH, FIMP1, FKBP2, FLOT1, FNDC10, FOSL1, FOSL2, FOXM1, FTL, FUS, GADD45GIP1, GATAD2A, GATD1, GBA1, GCFC2, GCH1, GCN1,
GDE1, GGN, GLI1, GLI4, GLRX3, GLRX5, GNAS, GOLGA6B, GOLGA6D, GON4L, GPAA1, GPC1, GPI, GPIHBP1, GPX8, GSDMD, H1-2, H2AC21, H2AC25, H2AC7, H2AC8, H2BC18, H2BC26, H3-3B, H3C1,
H3C11, H3C7, H4C1, HAGH, HAO2, HAP1, HAPLN2, HAPLN4, HAPSTR1, HCFC1R1, HEATR3, HECTD3, HENMT1, HES6, HEXIM1, HIPK1, HJV, HMOX2, HNMT, HNRNPA0, HNRNPA1, HNRNPA2B1, HNRNPD, HNRNPR, HNRNPUL2,
HOXB9, HOXC10, HOXC11, HOXD13, HSD11B1L, HSF1, HSP90AA1, HUS1, ICMT, IER3IP1, IGFALS, IGFBPL1, IGFLR1, IL17F, IL9R, IMMT, IMPDH2, INHBE, IPPK, IRF2BP2, ISYNA1, IWS1, JAZF1, JMJD6, JUNB,
JUND, KCNK7, KCTD10, KHDC4, KHDRBS1, KIAA1143, KIAA1328, KIAA2013, KIF14, KIF18B, KIF2C, KIFBP, KLF16, KLHL11, KMT2B, KNTC1, KPNA2, KPNA4, KREMEN2, KRTAP5-1, LAMTOR4, LARP6, LCE3A, LCMT1, LCN6,
LENG9, LIAS, LIMD2, LIN54, LIN7C, LLPH, LRRC75B, LTB4R2, LUC7L2, LYPD2, LYZ, MACROD1, MACROH2A1, MAFF, MAIP1, MANF, MAP3K11, MARCHF4, MARCHF5, MARCHF9, MARCKSL1, MATN1, MBLAC1, MBTD1, MDM2,
MDM4, MEAF6, MEMO1, METTL1, METTL17, METTL23, METTL25B, MEX3A, MFSD11, MGAT2, MICOS13, MIMS1, MINDY2, MIPEP, MIX23, MKRN1, MMGT1, MMP23B, MMP25, MORN1, MPHOSPH8, MPLKIP, MPRIP, MPV17L2, MPZL1,
MRFAP1L1, MRGPRX3, MRM1, MROH6, MRPL12, MRPL14, MRPL15, MRPL16, MRPL17, MRPL18, MRPL19, MRPL23, MRPL24, MRPL46, MRPL47, MRPL48, MRPL50, MRPL58, MRPS18B, MRPS18C, MRPS2, MRPS25, MRPS26, MRPS28, MRPS30,
MRPS31, MRPS35, MRPS6, MRPS7, MRPS9, MSL1, MT1X, MT2A, MTERF4, MTIF2, MTMR4, MTRF1L, MTRFR, MUC20, MUS81, MXD3, MXRA7, MYCBP, MYG1, MZF1, MZT2A, MZT2B, NAA40, NACA2, NACC1,
NAPRT, NASP, NDE1, NDUFA13, NDUFAF2, NDUFAF3, NDUFB11, NDUFB2, NDUFB4, NDUFB6, NDUFB8, NDUFC1, NDUFS2, NDUFS3, NFATC2IP, NFRKB, NFU1, NIF3L1, NISCH, NME1, NME2, NME3, NOXO1, NPB, NPL,
NR2C2AP, NRM, NSUN4, NSUN5, NT5C, NUDT16L1, NUP58, NUTM2A, OGFR, OR2T2, ORAI3, OST4, OTUD5, OXLD1, PAGR1, PAQR4, PAQR6, PARL, PARN, PCNT, PCNX3, PDCD5, PDCD6, PDCD6IP, PDCL,
PDE12, PDK2, PDSS2, PEBP1, PEF1, PEX10, PEX39, PFDN4, PFKFB4, PGBD2, PGBDF, PGLYRP1, PHF12, PI4K2A, PIGH, PIGM, PIGW, PIGX, PIGY, PLEKHM1, PLEKHN1, PNKP, POC1A, POGZ, POLE3,
POLM, POM121, POU5F1, PPA2, PPIP5K1, PPM1D, PPM1G, PPME1, PPP1R3E, PPP2R2A, PPP6R3, PRADC1, PRCC, PRDX2, PRKAB2, PRKAG1, PRKAR2A, PRKCZ, PROC, PROCA1, PRRC2A, PRRC2C, PRUNE1, PSMB10, PSMD9,
PSME1, PSMG1, PSPC1, PSTK, PTK2, PTMS, PTOV1, PTRH2, PTTG1, PUM2, PUS1, PYURF, QTRT1, RAB11A, RAB21, RAB24, RAB26, RAD23A, RAD54L, RANBP1, RANBP3, RARS2, RASIP1, RASL10A, RBBP7,
RBM10, RBM23, RBM38, RBSN, RCC1L, RCN2, RDM1, REEP1, REEP2, RELA, RER1, REST, REX1BD, RFX5, RGP1, RHBDF1, RHBDL1, RHPN1, RILPL2, RIN1, RMND5A, RNF123, RNF138, RNF168, RNF169,
RNF181, RNF40, RPE65, RPIA, RPP25L, RPUSD4, RRAD, RRAGA, RRP36, RSAD1, RUSC1, SACK1E, SAFB, SAP130, SBK1, SCAF1, SCARB1, SCG5, SCNM1, SCRN2, SCYL1, SDCBP, SDHAF1, SDHAF2, SELENOH,
SEPHS2, SERF2, SERHL2, SERINC4, SETD5, SETDB1, SFR1, SGCA, SH2B1, SH3BP5L, SHC1, SHMT1, SIGMAR1, SIMC1, SLC22A5, SLC25A1, SLC25A10, SLC25A38, SLC30A7, SLC30A9, SLC35B2, SLC38A7, SLC3A2, SLC4A7, SLC6A8,
SLC7A5, SLX9, SMARCA4, SMCR8, SMIM7, SMYD5, SNX14, SNX21, SNX22, SNX32, SNX5, SOCS3, SOCS4, SOWAHC, SOX10, SOX9, SPAG5, SPHK1, SPIC, SPINT1, SPMAP2L, SPTSSA, SRD5A3, SREK1, SRRM2,
SRSF9, SSBP4, SSR2, STARD3, STRC, STRN4, STX4, SUGP2, SYNCRIP, TACC3, TADA2A, TAF13, TAF1D, TAF6L, TATDN3, TBC1D22B, TBC1D23, TBL2, TEAD4, TECR, TEDC2, TEKT2, TERB2, TESK1, TFPT,
TGFBRAP1, TGOLN2, THAP5, THBS3, THEM6, THOC6, TIGD5, TIMMDC1, TIPRL, TLCD1, TLN1, TM7SF2, TM9SF1, TMED1, TMEM127, TMEM130, TMEM169, TMEM208, TMEM216, TMEM240, TMEM242, TMEM52, TMSB10, TMX2, TNFRSF12A,
TOR1AIP2, TOR2A, TPM2, TRAF6, TRAPPC9, TRIM23, TRIM54, TRIM61, TRIM65, TRMT10C, TRMT2A, TROAP, TSC22D2, TSFM, TSPAN31, TSPAN4, TSSK4, TSSK6, TTC24, TTC9C, TUBB4B, TUBE1, TXK, TXNDC17, TYW1,
UBA5, UBAP2L, UBE2A, UBE2O, UBE2Q1, UBE2V2, UBE2Z, UBIAD1, UBR5, UCHL5, ULBP2, UNC119, UQCC3, UQCRB, UQCRQ, USF2, USP1, VAT1, VCPIP1, VEGFB, VKORC1L1, VPS16, VPS8, VWCE, WAC,
WARS2, WDR48, WDR54, WDR62, WDR83OS, WWTR1, XXYLT1, XYLT2, YEATS2, YJEFN3, YPEL1, YPEL3, YWHAB, YWHAG, ZC3H3, ZEB2, ZFAND5, ZFC3H1, ZFP36L2, ZFP41, ZFP91, ZMYM2, ZNF143, ZNF281, ZNF417,
ZNF428, ZNF500, ZNF593, ZNF622, ZNF638, ZNF687, ZNF695, ZNF696

Gene list: HT144 SKIN FV1
